Organism: Homo sapiens
Source: miEAA, GO Annotations indirect mature

microRNAs (7):
- hsa-miR-127-3p
- hsa-miR-1285-3p
- hsa-miR-155-5p
- hsa-miR-30a-5p
- hsa-miR-34a-5p
- hsa-miR-375-3p
- hsa-miR-7-5p

microRNA set: cellular response to serotonin (GO:1904015)
